Organism: Homo sapiens
Source: Gene Ontology annotations
Aspect: molecular function
Evidence codes: IBA biological aspect of ancestor; ISS sequence or structural similarity

Genes annotated directly (1):
- DXO (decapping exoribonuclease): enables, ISS; IBA

GO term: mRNA 5'-diphosphatase activity
Catalysis of the removal of a 5' terminal diphosphate from the 5'-triphosphate end of an mRNA, leaving a 5'-monophosphate end.
Identifier: GO:0034353
Parent terms: is a polynucleotide 5'-phosphatase activity; is a pyrophosphatase activity; is a catalytic activity, acting on RNA
